GO term: fructose-6-phosphate binding
Species: Macaca mulatta
Database: Gene Ontology annotations
Description: Binding to fructose 6-phosphate.
Identifier: GO:0070095
Synonyms: fructose 6-phosphate binding
Parent terms: is a anion binding; is a carbohydrate derivative binding
Aspect: molecular function
Evidence codes: IBA biological aspect of ancestor; IEA electronic annotation

Genes annotated directly (4):
- GCKR (glucokinase regulator): enables, IBA
- PFKL (phosphofructokinase, liver type): enables, IBA; IEA
- PFKM (phosphofructokinase, muscle): enables, IBA
- PFKP (phosphofructokinase, platelet): enables, IBA
